# Creutzfeldt-Jakob disease

Organism: Homo sapiens
Source: Enrichr library Rare Diseases AutoRIF Gene Lists
Set type: genes associated with a disease
Resource: https://amp.pharm.mssm.edu/geneshot/

Genes (102):
ABO ADORA1 ANG APOE APP ASL BACE1 BAD BAX C2 C3 C9orf72 CA1 CA2 CASP3 CAST CBLIF CBS CD4 CD68 CEL CFP CIC CIT CLU
CNTNAP2 COIL CRP CSK CST3 CTSD CYBB DAB1 DCN ECD EFS ENO1 ERG F2 FUS FYN GAN GFAP GLA GPI GRN GSS HECTD2 HP HSPA13
IAPP INVS ITCH KIT KY LGI1 LRRK2 MAPT MOK MRC2 MSN NES NGF PML POLE POLI POMC POR PRKN PRND PRNP PSD PSEN1 PSEN2 PTER
PTGS2 RAB3A RAN RARB REN RIDA S100B SARS1 SCD SCN2A SNCA SOD1 SP1 SPRN SRC SRI SRM STMN2 TAT TF TG TNF TPO TRPM2 TTR
YWHAB ZBTB38
